Organism: Rattus norvegicus
Source: Gene Ontology annotations
Aspect: biological process
Evidence codes: IEA electronic annotation; ISO sequence orthology

Genes annotated directly (2):
- Bcor (BCL6 co-repressor): involved in, ISO
- Aspn (asporin): involved in, IEA; ISO

GO term: negative regulation of tooth mineralization
Any process that stops, prevents, or reduces the frequency, rate or extent of tooth mineralization, the deposition of calcium salts in tooth structures.
Identifier: GO:0070171
Parent terms: is a negative regulation of biomineral tissue development; is a regulation of tooth mineralization
Regulates: negatively regulates tooth mineralization
